# RPL17

Organism: Homo sapiens
Source: miEAA, NPInter mature

microRNAs (39):
hsa-miR-106a-3p, hsa-miR-106b-3p, hsa-miR-1224-3p, hsa-miR-129-5p, hsa-miR-1298-5p, hsa-miR-134-5p, hsa-miR-139-3p, hsa-miR-144-3p, hsa-miR-145-3p, hsa-miR-155-3p, hsa-miR-18a-3p, hsa-miR-18b-5p, hsa-miR-20b-3p, hsa-miR-217-5p, hsa-miR-22-3p, hsa-miR-224-5p, hsa-miR-27b-3p, hsa-miR-30b-3p, hsa-miR-30d-3p, hsa-miR-30e-3p, hsa-miR-3118, hsa-miR-340-5p, hsa-miR-361-3p, hsa-miR-365a-3p, hsa-miR-365b-3p,
hsa-miR-376c-3p, hsa-miR-452-3p, hsa-miR-4676-3p, hsa-miR-4735-5p, hsa-miR-491-3p, hsa-miR-5195-3p, hsa-miR-519d-3p, hsa-miR-526b-3p, hsa-miR-532-3p, hsa-miR-582-3p, hsa-miR-758-3p, hsa-miR-877-3p, hsa-miR-892c-3p, hsa-miR-93-3p
